Structure: ABalaaaa
Species: Caenorhabditis elegans
Database: Alliance of Genome Resources curated wild-type expression
Description: embryonic cell
Identifier: WBbt:0006427
Parent terms: is a embryonic cell

Genes expressed here (5):
- ceh-37 (Homeobox domain-containing protein;Homeobox protein ceh-37): (Nematoda Life Stage, in situ reporter) PMID:26024448
- cnd-1 (Neurogenic differentiation factor 1): (Nematoda Life Stage, in situ reporter) PMID:18587405
- egl-18 (Putative transcription factor egl-18): (Nematoda Life Stage, in situ reporter) PMID:11532911
- elt-6 (Transcription factor elt-6): (Nematoda Life Stage, in situ reporter) PMID:11532911
- hlh-2 (Helix-loop-helix protein hlh-2): (Nematoda Life Stage, immunohistochemistry) PMID:9187144
